# Brain derived neurotrophic factor BDNF signaling

Organism: Homo sapiens
Source: Harmonizome dataset WikiPathways Pathways 2024
Set type: pathway
Association: protein-pathway associations from curated pathways
Measurement: association by literature curation

Genes (137):
CTNNB1 CAMK1 BDNF NFKB1 PLCG1 SH2B1 KCNN2 YBX1 RACK1 CYFIP1 RAF1 PRKAA2 JUN RAC1 NSF RAB3A RPS6KA3 NFATC4 ACACB GABRB3 JAK2 SQSTM1 RPS6KA1 APC NTRK2
CDH2 MAP2K1 MAPK3 RPS6KA5 NTRK3 PTPRF GRIA1 AKT1 RANBP9 GRIA3 MAPK8 SHC4 RPS6KB1 CASP3 SHC3 NTF3 SH2B2 MTOR FYN MAP2K5 VAV3 PRKAA1 MAPK10 MAPK14 CNR1
GRIN2B DOK5 NTRK1 FRS3 PDPK1 FRS2 CDC42 SIRPA IRS1 IGF2BP1 MAPK9 CFL1 CHUK PIK3R2 RHOG CREB1 STAT5B TRAF6 CDK5 MARCKS RELA CSNK2A1 MAPT MAP2K2 STAT1
SHC1 EIF4E EIF2S2 SORT1 CAMK4 EEF2 GRIN1 FOXO3 STAT5A KIDINS220 CDK5R1 NGFR ELK1 CRTC1 PTK2B NFKBIA MEF2A DPYSL2 PPP2CA NGF SHC2 MAPK7 KSR1 MEF2C RAP1A
MAPK1 NCF2 RPS6 KCNA3 PRKCD ADAM17 EIF4EBP1 SYN1 PIK3R1 DLG1 NCAM1 NCK2 GRB2 NCF1 STAT3 GSK3B LINGO1 MAP3K1 IKBKG CAMK2A VAV2 CDKL5 GRIA2 SRC MAP3K2
RASGRF1 BAD DOCK3 HRAS IKBKB GRIP1 NCK1 TIAM1 IRS2 TSC2 PTPN11 EIF2S1

Link: https://www.wikipathways.org/pathways/WP2380.html
